Organism: Mus musculus (genes given as human orthologs)
Source: Harmonizome
observed phenotypes of transgenic mice collected from mouse phenotyping studies

NRG3 (ectopic mammary gland; one or more of the expected number of mammary glands that differentiate during early embryogenesis is/ are not located according to the normal arrangement (Mammalian Phenotype Ontology, MP_0009741))
CTSG, KMT2A (increased acute promyelocytic leukemia incidence)
HPS5, KITLG, SOX10 (decreased foot pigmentation; visually detectable dilution of pigment present on the foot surface (Mammalian Phenotype Ontology, MP_0011568))
ARCN1, GABRB3 (abnormal cerebellum vermis lobule vi morphology)
HOXA13 (abnormal penile bone morphology; any structural anomaly of the unique bone located in the glans penis of most mammals except humans; it is used for copulation and varies in size and shape by species (Mammalian Phenotype Ontology, MP_0009103))
SOX10 (abnormal melanocyte number; deviation from the average number of the cells that produce pigment (Mammalian Phenotype Ontology, MP_0012021))
LGI4 (decreased diameter of ulna; reduced width of the cross-sectional distance that extends from one lateral edge of the ulna, through its center and to the opposite lateral edge (Mammalian Phenotype Ontology, MP_0008157))
AP3D1, CHRM5, CHRNA4 (abnormal synaptic dopamine release; aberrant secretion across synapses of the catecholamine neurotransmitter and neurohormone, derived from tyrosine and the precursor to norepinephrine and epinephrine; functions as a neurotransmitter in the brain and as a hormone to inhibit the release of prolactin from the anterior lobe of the pituitary (Mammalian Phenotype Ontology, MP_0010149))
EYA1, FOXI1, HMX3, SIX1, TBX1 (absent inner ear vestibule; absence of the cavity between the semicircular canals and the cochlea of the inner ear (Mammalian Phenotype Ontology, MP_0004314))
DLX1, DLX2, HOXA2, PAX8, SIX1 (absent stapedial artery; absence of the small artery that passes through the ring of the stapes (Mammalian Phenotype Ontology, MP_0004666))
CEBPA, CXCR4, SPI1 (failure of myelopoiesis; missing the process of bone marrow cell formation and/or the formation of bone marrow-derived blood cells (Mammalian Phenotype Ontology, MP_0001603))
CNBP, LEP, NODAL, OVOL2, RAD54L2, TCOF1 (decreased embryonic neuroepithelial cell proliferation; decrease in the expansion rate of the cells of the embryonic neuroepithelium by cell division (Mammalian Phenotype Ontology, MP_0012706))
AKT2, ESR1 (increased thecal cell number; greater than normal numbers of cells in the sheath of stroma surrounding a secondary ovarian follicle (Mammalian Phenotype Ontology, MP_0009371))
HELQ (increased harderian gland tumor incidence; greater than the expected number of neoplams in the Harderian gland, usually in the form of a distinct mass, in a specific population in a given time period (Mammalian Phenotype Ontology, MP_0012437))
CSK, LHX2, MAB21L1, PAX6, SMAD2, ZNRF3 (abnormal optic placode morphology; any structural anomaly of the paired thickenings of surface ectoderm that become invaginated to form the embryonic lens vesicles (Mammalian Phenotype Ontology, MP_0012168))
FGF10, RDH10 (absent lung buds; absence of the blunt end of the respiratory diverticulum which normally grows ventrally out of the proximal end of the foregut, then extends caudally and divides into two, forming the origins of the bronchial tree (Mammalian Phenotype Ontology, MP_0010907))
DISP1, NKX3-2 (absent basisphenoid bone; absence of the part of the base of the cranium found between the basioccipital and the presphenoid bone (Mammalian Phenotype Ontology, MP_0008385))
IKZF3 (decreased naive b cell number; reduced number of mature B cells which have not yet been activated by antigen (Mammalian Phenotype Ontology, MP_0008185))
BACH2 (increased klrg1+ cd8 alpha beta t cell number; increase in the number of CD8+ alpha beta T cells that express KLRG1, a marker of effector and memory T cells (Mammalian Phenotype Ontology, MP_0013154))
LARGE1, NRG1 (absent schwann cells; missing cells that sheath the axons of the peripheral nervous system (Mammalian Phenotype Ontology, MP_0001108))
COL2A1, DLX2, EFNB1, PTCH1 (absent palatal shelf; absence of the palatal projections from the inner part of the maxillary processes that fuse to form the secondary palate (Mammalian Phenotype Ontology, MP_0009882))
NFATC1 (absent pulmonary valve cusps; absence of the three fibrous triangular components and associated flaps of the pulmonary valve (Mammalian Phenotype Ontology, MP_0010604))
ARHGEF5, NLGN3 (increased cns synapse formation; greater frequency of the process of generating the initial connections between an axon and effector tissue or neuron (Mammalian Phenotype Ontology, MP_0004997))
MGAT4B (decreased circulating prothrombin level; reduction in the blood level of an inactive plasma serine protease precursor produced in the liver in the presence of vitamin K which is proteolytically cleaved into active thrombin by the action of various components (as thromboplastin) of the coagulation cascade (Mammalian Phenotype Ontology, MP_0012222))
TMPRSS6 (thin hair follicle outer rooth sheath; reduced thickness of the hair follicle that merges proximally with the basal layer of the interfollicular epidermis and distally with the hair bulb (Mammalian Phenotype Ontology, MP_0010689))
GPD2, MSTN, PLIN1 (decreased parametrial fat pad weight; less than average weight of the encapsulated adipose tissue associated with the extension of the subserous coat of the uterus laterally between the layers of the broad ligament (Mammalian Phenotype Ontology, MP_0009301))
NTF3, PTGER4, PTK7 (dilated pulmonary artery; the luminal space of the pulmonary artery is increased in volume or area, usually with an increase of contained fluid (Mammalian Phenotype Ontology, MP_0010557))
ATF4, PBX1, THBS1 (exocrine pancreas hypoplasia; underdevelopment or reduced size of the portion of the pancreas that secretes digestive enzymes, usually due to a decreased cell number (Mammalian Phenotype Ontology, MP_0005492))
ALDH1A3, KIF27, NME5, ULK4 (abnormal maxillary sinus morphology; any structural anomaly of the paired evaginations of the mucous membrane of the nasal cavity into the air space located within the maxilla (Mammalian Phenotype Ontology, MP_0002247))
DAXX (absent placenta; absence of the organ of metabolic interchange between fetus and mother, which is partly of embryonic origin and partly of maternal origin (Mammalian Phenotype Ontology, MP_0013181))

Collection: MPO Gene-Phenotype Associations
